Organism: Schizosaccharomyces pombe
Source: PomBase single-locus phenotype annotations

Genes whose perturbation gives this phenotype (1):
- gtb1 (gamma-tubulin): gtb1-93 (amino_acid_mutation, Not assayed or wild type, microscopy) PMID:15280226

Phenotype: abnormal gamma-tubulin complex assembly
A cellular process phenotype observed in the vegetative growth phase of the life cycle in which gamma-tubulin complex assembly is abnormal.
Identifier: FYPO:0004595
Synonyms: abnormal gamma-tubulin complex assembly during vegetative growth
Parent terms: is a abnormal protein-containing complex assembly
